Phenotype: resistance to chemicals: decreased (nicotinamide)
Species: Saccharomyces cerevisiae S288C
Database: Saccharomyces Genome Database phenotype annotations
Parent terms: is a resistance to chemicals: decreased

Genes whose perturbation gives this phenotype (57):
- SPT3 (transcriptional regulator SPT3): null, classical genetics PMID:26646153
- HTZ1 (histone H2AZ): null, classical genetics PMID:26646153
- PPH3 (phosphoprotein phosphatase PP4 catalytic subunit PPH3): null, classical genetics PMID:26646153
- SRB2 (Srb2p): null, classical genetics PMID:26646153
- SHE4 (She4p): null, classical genetics PMID:26646153
- VAM3 (SNAP receptor VAM3): null, classical genetics PMID:26646153
- PER1 (Per1p): null, classical genetics PMID:26646153
- SWI4 (SBF complex DNA-binding subunit SWI4): null, classical genetics PMID:26646153
- PAP2 (non-canonical poly(A) polymerase PAP2): null, classical genetics PMID:26646153
- VPS1 (dynamin-like GTPase VPS1): null, classical genetics PMID:26646153
- SLX5 (SUMO-targeted ubiquitin ligase complex subunit SLX5): null, classical genetics PMID:26646153
- EAF1 (Eaf1p): null, classical genetics PMID:26646153
- GOS1 (Gos1p): null, classical genetics PMID:26646153
- UBP3 (mRNA-binding ubiquitin-specific protease UBP3): null, classical genetics PMID:26646153
- COG8 (Golgi transport complex subunit COG8): null, classical genetics PMID:26646153
- DBF2 (serine/threonine-protein kinase DBF2): null, classical genetics PMID:26646153
- YDR455C: null, classical genetics PMID:26646153
- COG7 (Golgi transport complex subunit COG7): null, classical genetics PMID:26646153
- YMR031W-A: null, classical genetics PMID:26646153
- MRC1 (chromatin-modulating protein MRC1): null, classical genetics PMID:26646153
- RAD51 (recombinase RAD51): null, classical genetics PMID:26646153
- TOP3 (DNA topoisomerase 3): null, classical genetics PMID:26646153
- MNN10 (alpha-1,6-mannosyltransferase): null, classical genetics PMID:26646153
- RIC1 (Ric1p): null, classical genetics PMID:26646153
- CKB1 (casein kinase 2 regulatory subunit CKB1): null, classical genetics PMID:26646153
- DIA2 (DNA-binding SCF ubiquitin ligase subunit DIA2): null, classical genetics PMID:26646153
- SNX4 (Snx4p): null, classical genetics PMID:26646153
- BST1 (Bst1p): null, classical genetics PMID:26646153
- YNL171C: null, classical genetics PMID:26646153
- LEA1 (U2 snRNP complex subunit LEA1): null, classical genetics PMID:26646153
- SWF1 (palmitoyltransferase SWF1): null, classical genetics PMID:26646153
- BUB3 (Bub3p): null, classical genetics PMID:26646153
- RPL19B (60S ribosomal protein eL19 RPL19B): null, classical genetics PMID:26646153
- SMI1 (Smi1p): null, classical genetics PMID:26646153
- VAM7 (Vam7p): null, classical genetics PMID:26646153
- SWI6 (transcriptional regulator SWI6): null, classical genetics PMID:26646153
- CPS1 (Gly-Xaa carboxypeptidase): null, classical genetics PMID:26646153
- LAS21 (mannose-ethanolamine phosphotransferase LAS21): null, classical genetics PMID:26646153
- PSF3 (DNA replication protein PSF3): reduction of function, classical genetics PMID:35603789
- VPS53 (Vps53p): null, classical genetics PMID:26646153
- RPO41 (DNA-directed RNA polymerase): null, classical genetics PMID:26646153
- TLG2 (t-SNARE syntaxin TLG2): null, classical genetics PMID:26646153
- ERG3 (C-5 sterol desaturase): null, classical genetics PMID:26646153
- MPH1 (3'-5' DNA helicase): null, classical genetics PMID:26646153
- BUB1 (protein kinase BUB1): null, classical genetics PMID:26646153
- YPT6 (Rab family GTPase YPT6): null, classical genetics PMID:26646153
- DPB3 (DNA polymerase epsilon noncatalytic subunit): null, classical genetics PMID:26646153
- POL32 (DNA polymerase delta subunit POL32): null, classical genetics PMID:26646153
- YJL175W: null, classical genetics PMID:26646153
- HHY1 (Hhy1p): null, classical genetics PMID:26646153
- FBP26 (fructose-2,6-bisphosphatase): null, classical genetics PMID:26646153
- COG6 (Golgi transport complex subunit COG6): null, classical genetics PMID:26646153
- PNC1 (nicotinamidase): null, classical genetics, glucose to acetate shift PMID:19138656
- SPF1 (ion-transporting P-type ATPase SPF1): null, classical genetics PMID:26646153
- JHD2 (histone demethylase): null, classical genetics PMID:26646153
- ASC1 (40S ribosomal protein RACK1 ASC1): null, classical genetics PMID:26646153
- VAM10 (Vam10p): null, classical genetics PMID:26646153
